PRKAR2A-AS1
Homo sapiens, Enrichr library lncHUB lncRNA Co-Expression

Set type: genes whose expression correlates most with the named gene across public RNA-seq samples
Resource: https://amp.pharm.mssm.edu/lnchub/

Genes (100):
ABHD14A, ACTR8, APEH, ARIH2OS, ASB16, ATP6V0E2, ATPAF1, B3GALT9, BAP1, BBS1, BCDIN3D, C11orf71, C17orf113, C3orf18, CBY3, CCDC121, CCT6B, CPLANE2, CYB561D2, CYB5D2, DAG1, DCAF1, DCAKD, DHX30, DNAJC30,
DUSP28, FITM2, G6PC3, GORASP1, HDAC11, HEMK1, INCA1, IP6K1, KIAA1143, KLHDC9, LARS2, LRRC24, METTL6, MON1A, MORN4, NAA80, NCKIPSD, NDUFAF3, NECAB3, NEK4, NICN1, NKIRAS1, NME6, NPRL2, OGG1,
P4HTM, PARP3, PDE12, PEX12, PIGV, POMGNT2, PRKAR2A, PRRT3, PTGR2, PTPN23, QRICH1, RALGPS1, REPIN1, RETREG2, RNF123, RUSF1, SCAP, SEC22C, SIRT3, SLC25A23, SPCS1, TADA3, TBC1D5, TCTA, TEX264,
TIGD6, TMEM175, TMEM42, TMEM8B, TSSK6, TUSC2, UBE2D4, USP19, USP30, VPS52, WBP2, WDR24, WDR31, WDR48, WDR5B, WDR6, ZBTB47, ZER1, ZFP41, ZNF174, ZNF396, ZNF619, ZNF620, ZNF747, ZNF843
